# positive regulation of protein catabolic process in the vacuole

Organism: Candida dubliniensis CD36
Source: Gene Ontology annotations
Aspect: biological process
Evidence codes: IEA electronic annotation

Any process that activates or increases the frequency, rate or extent of protein catabolic process in the vacuole.

Genes annotated directly (1):
- TRY3 (Try3p): acts upstream of or within, IEA

Identifier: GO:1904352
Synonyms: up regulation of protein catabolic process in the vacuole; up-regulation of protein catabolic process in the vacuole; upregulation of protein catabolic process in the vacuole
Parent terms: is a positive regulation of protein catabolic process; is a regulation of protein catabolic process in the vacuole
Regulates: positively regulates protein catabolic process in the vacuole
